# (R,S)-4-hydroxy-2-oxoglutarate aldolase activity

Organism: Mus musculus
Source: Gene Ontology annotations
Aspect: molecular function
Evidence codes: IBA biological aspect of ancestor; IDA direct assay; IEA electronic annotation; IMP mutant phenotype; ISO sequence orthology; ISS sequence or structural similarity

Catalysis of the reaction: 4-hydroxy-2-oxoglutarate = pyruvate + glyoxylate. Can act on both the (4R) and the (4S) enantiomers of 4-hydroxy-2-oxoglutarate.

Genes annotated directly (1):
- Hoga1 (4-hydroxy-2-oxoglutarate aldolase 1): enables, IDA (part of trans-4-hydroxy-L-proline catabolic process; occurs in mitochondrion) PMID:26428388; IMP (part of trans-4-hydroxy-L-proline catabolic process; occurs in mitochondrion) PMID:26428388; IEA; ISS; 2 more

Identifier: GO:0008700
Synonyms: 2-keto-4-hydroxyglutarate aldolase activity
Parent terms: is a oxo-acid-lyase activity
